Set: Ductal Carcinoma In Situ with Microinvasion
Species: Homo sapiens
Database: Enrichr library DisGeNET
Set type: genes associated with a disease
Resource: https://www.disgenet.org

Genes (14):
PPBP, MICB, HLA-C, NR3C2, COX8A, AKT3, MICA, MED1, DOCK3, PIK3CA, PKD1, PRPF31, PEBP1, TP53
